# TTPA

Organism: Homo sapiens
Source: Harmonizome dataset Pathway Commons Protein-Protein Interactions
Set type: interacting protein
Association: protein-protein associations from low-throughput or high-throughput protein-protein interaction data
Measurement: association by data aggregation

tocopherol (alpha) transfer protein. This gene encodes a soluble protein that binds alpha-trocopherol, a form of vitamin E, with high selectivity and affinity. This protein plays an important role in regulating vitamin E levels in the body by transporting vitamin E between membrane vesicles and facilitating the secretion of vitamin E from hepatocytes to circulating lipoproteins. Mutations in this gene cause hereditary vitamin E deficiency (ataxia with vitamin E deficiency, AVED) and retinitis pigmentosa. [provided by RefSeq, Nov 2009] (NCBI Entrez Gene Database, 7274)

Genes (2):
MGMT, APP

Link: http://www.ncbi.nlm.nih.gov/gene/7274
